Gene list: IOMMLEE
Species: Homo sapiens
Database: Harmonizome dataset CCLE Cell Line Gene Expression Profiles
Description: Malignant meningioma cell line. (BRENDA Tissue and Enzyme Source Ontology, BTO_0004464)
Set type: cell line
Association: gene-cell line associations by differential expression of gene across cell lines
Measurement: gene expression by microarray

High expression (857):
ABCA17P, BRME1, TMCO2, AGRP, SLC5A8, LRRC3, ASB10, ABHD16B, LINC00687, STPG4, PRDM12, KRTAP4-8, OR2S2, MLNR, MFSD6L, ACTL7A, NUDC, NKPD1, ASCL3, OR1Q1, ACTR1B, CD209, EXOSC3, SLIRP-OT1, PAGE1,
GALR3, SPATC1, ANGPT4, TMED8, CRYGA, MTNR1B, DRD3, HARS1, H1-7, SPATA31E1, ADIG, POM121L12, OR7C2, TXNRD2, MYRF-AS1, HDAC10, TRMO, CCKAR, ACTRT2, MAPKBP1, DRICH1, PDILT, HTR3C, C22orf31, TAAR5,
MIP, ALX4, ZNF414, PRM2, ADAMTS6, TRAV8-3, MYBPC3, LOC283194, LOC643201, OVOL3, LOC100129476, SIPA1L3, FAM47C, NHLRC4, DNAJA1, USH1G, OR51I1, GAS8-AS1, CCNP, C9orf50, PAGE5, GPHB5, ADAM20, TSSK6, LOC285627,
TEX22, BMP10, SCP2D1, RPL3, PRELID1, SPATA31H1, PSMD2, WFDC8, SLC6A5, GRIN1, CDKN2A-AS1, SPATA19, AQP7, OTOS, TMPRSS6, PRM3, TDRG1, GCGR, FRMD8P1, PASD1, SLC6A7, TFAM, LOC149373, MGC15885, ATRIP,
PRR34, PRDM8, FOXD1, MAT1A, DNAAF8, FUT2BP, TMEM225, C20orf144, SHANK1, KCNH3, DSCR10, OXER1, FAM24B, MOGAT2, NPY4R, LINC01599, CRYAA, LYZL4, MRGPRG-AS1, LINC00523, TSGA10IP, LOC145694, WDR54, MARCHF4, LKAAEAR1,
TSSK3, PPP2CA, KCTD19, FGF1, POLR1E, PIGY, TMEM105, ARC, LOC100505570, OR2L1P, PRXL2C, SPMIP9, C16orf82, PLK5, ADAD2, PLCB3, MEPE, AIRE, GAS2L2, CST9, C20orf173, THOC6, IL27, ACP4, KGD4,
PRDM11, MGAT5B, NOP16, COX4I2, KRT78, ADAMTS2, USHBP1, TOE1, NR5A1, SLC36A1, COX6A2, MRPL22, LOC100506571, OPRD1, POLN, COL27A1, MAST1, PRR35, NHERF4, RNF215, TEX44, ZAN, LOC155060, IQCF1, HNRNPAB,
ITGB1BP1, RACGAP1P1, DNAAF6, PGLYRP1, CCT7, PRR30, H2AZ1, MPP4, CIBAR1-DT, POLR2H, PTGER1, LOC338963, SMG6, ODF4, C22orf23, GPR62, GPT, IL38, TTLL11, ROBO4, TMEM174, NOS2, RNF7, MYL3, GPR101,
RGR, KRT3, TTLL9, CHAD, GP9, EDA2R, FBP2, NXNL1, LOC100507391, EVX1, ZC3H7B, CSH2, LINC00445, LIM2, PCDHA10, LOC100505978, AEN, LRRC20, GDF3, OPRL1, C3orf36, LOC100134368, SUN5, CHRNG, ARHGAP10,
PELO, CPLANE2, LMNB2, CECR7, IPPK, GPR135, ZP1, FAM3B, LINC00421, PFDN1, GABRQ, GALNTL5, PSKH2, LOC100505515, PSTK, FAM216A, SSPOP, MIR1-1HG, FREY1, CFAP45, PCDHGC4, PRR22, LOC100505474, SPACA7, KIAA1614,
SPEM2, CARTPT, CCER1, PHF24, SMIM21, H1-8, KLK14, CDK20, GUCA2B, GABRG3, HRC, TYRO3P, BTNL2, POM121L2, IDI2, DAP, SLC34A1, SFTPC, EXOC3L1, KCNA7, KRT85, TMEM71, TMEM158, NCDN, AQP2,
DAO, VRTN, PFDN2, KRTAP4-9, RNF151, TTLL2, MSANTD3, ACIN1, COL11A2, WNT1, EXOSC9, CIITA, PRLH, GPR4, CEMP1, LOC100507311, MICOS13, C10orf67, NSUN2, GNPDA1, ARHGEF15, SMOC2, C1QB, APOA5, OBP2B,
NTN3, NDUFB6, REM1, KRTAP11-1, PRSS36, NLRP14, GPR78, UCP1, EPO, SLC25A2, ARSF, C8orf74, BTF3, SFPQ, IQSEC3, MAP3K10, APLN, MESP2, AMN, VEPH1, LHX5, NEUROG1, OR3A3, RPL13A, APTX,
DNAJC27-AS1, GPR45, BNIP1, SNRNP40, CCDC181, AOC4P, WFDC9, PROP1, STOML2, NBPF3, PCID2, LINC02693, MTLN, SLC22A12, PTH2, ABO, FNDC8, DCUN1D3, LOC100506175, SLC9A5, KCNG2, TAS1R2, AVPR1B, KCNK4, XPO6,
ASNSD1, BMS1, MTAP, FAM99B, NODAL, KCNQ1DN, DNAAF10, WDR38, CA7, SOHLH1, RNF40, SAAL1, KRTAP4-5, CD300LB, FAM170A, LOC255654, CAMK2A, SNAPC1, FGF4, FAM53C, VWA7, AOX1, KCNJ5, TBC1D26, RGS8,
CENPE, MBD3, CCDC197, MYLK2, NHP2, ADGRA1, PDCD1, PLB1, RPL22L1, CASP14, NUDT2, LMAN1L, H4C7, RPS6, SHH, PPM1G, HEATR9, SLC22A6, NOTCH4, IL17F, AZGP1P1, B3GNT6, TUT1, PPID, GAMT,
PKD2L1, LOC286178, IMP3, PDE4C, OR52D1, ACTL7B, GSK3A, NACC1, SSNA1, POLE4, TFDP3, LRRC43, PNMA8B, DMRT1, EIF4G1, NSUN6, IGLV1-40, NTMT1, TPSAB1, CCL8, GRM4, CIMIP1, XIRP1, CABP4, RDH8,
S100G, WDR87, PCDHA5, G3BP1, POU5F1P4, CEND1, CRYGC, RUSC2, SCN2B, ARR3, LINGO3, PSMC3, GNAT1, CABP5, PRAMEF12, GZMM, TEX10, DRC4, SPPL2C, ESM1, DISP3, KCNK13, HTR5A, SLC25A4, GMPR2,
ADM2, ERCC3, FLJ32154, TRBV7-3, SSR4P1, MELK, TRAV10, CYC1, CCL21, THOP1, KRTAP5-9, COX7C, LOC284865, LINC00466, BCS1L, GNLY, ACOX2, C19orf47, BCAN, SIGLEC9, AMZ1, GJD3, NT5C1A, NGB, PNPLA7,
PRX, VENTX, CACNA1I, MAPK15, CCDC9, MAGEA11, C19orf44, MATN4, EGFLAM-AS2, CHIA, SSTR3, TEX29, MPPED1, F11, WFDC12, EEF1AKMT1, GGN, CHRD, MGAT5, ZNF221, HRH3, CBARP, CRYBA4, LINC00482, MRPS22,
C2CD4B, VSX1, TPSG1, GSG1L, FETUB, LY6G6F, NTSR1, SMTNL1, NPBWR1, DCDC2B, ESPNL, FBXO45, UMPS, CLUH, IGLV3-19, PTGIR, IP6K1, TSNAXIP1, LOC100506585, IGHV4-34, GIPR, RBFA, H2BC17, FLNB-AS1, DSCR4,
PLIN5, AGXT, LHB, FBXL19-AS1, FTCD, GEMIN5, NT5C, MRM1, HSPA12B, GDF2, PIRT, VWA3B, WFIKKN2, ANKRD19P, SLC16A8, FOXL1, HAP1, RTEL1-TNFRSF6B, TSPAN17, TOMM22, CNTN2, SAXO1, CPNE6, NCOR2, ANKRD24,
MOGAT1, PPP1R26, LINC00347, CELA2B, PTPRN2, RANBP1, MPRIP, AMH, INSL6, FAM107A, KCNJ9, SRSF9, UTP11, SH3GL1P2, OPN1SW, CIB3, SH2D6, SCN5A, OR1G1, OR2H1, SPMIP3, MRPL18, CHRNB2, DTX2P1-UPK3BP1-PMS2P11, C20orf181,
SCRT1, KCNC3, NAT8B, HIGD1B, FAM181A, ARL6IP6, CHERP, UQCRQ, PIGQ, PNMA3, PDX1, SLC12A3, LECT2, PLGRKT, PVT1, RAET1E, HSF4, LOC100506047, SPMAP2, FITM1, IGHV1-46, IGLV4-3, NAV2-AS4, CIMAP1D, DEFB118,
ASB1, IHO1, OR51B5, ACTN3, SLC13A2, CINP, DIPK2B, CETN3, LRIF1, IGHMBP2, LOC400548, TWF2, STX2, SLC30A3, BICD2, MYORG, PRSS58, MRPL28, ASB15, IGHV4-31, DNMT3L, SLC22A11, ZSCAN1, PNMT, H2BC10,
ARAP3, CRX, NEU3, IGLV3-1, NDOR1, PLEKHJ1, TIMM21, VPS29, HPS6, PDCD5, INSRR, CCDC116, SPATA3, SRP14, UQCR10, CYP17A1, PITX3, ZNF446, ZACN, LOC100130938, DHRS7C, SPRR2G, TEX13B, RAD21L1, MOK,
CCNH, KCNQ3, ATP5PB, HOXC5, MYL10, PHB1, LRRC36, CNDP1, CDH24, TP53AIP1, DCD, UBE2G2, TRARG1, FAM111B, EPHA10, DMAC1, PTTG1, KCNK7, DHODH, ANKUB1, PUM3, C20orf96, EIF2S1, WRAP53, TTC1,
KRTAP4-7, CCT8L2, RHOT2, SLC30A2, CAMK2N2, DKK4, LOC221122, LOC100130987, LSMEM2, TREX2, MB21D2, TAF9, NPPA, LETM2, CDRT15L2, LINC00092, MAML1, C3P1, NAA11, LOC100507654, MYCNOS, ERH, SIRT6, RBX1, RSAD1,
HIPK4, DEFB121, HSPA4L, DANCR, KCTD17, TTC36, SMIM15, BTBD17, SLC32A1, TRIM7, SLC7A4, VIPR2, PYY2, SSBP4, GPRIN1, LOC100128653, C20orf141, CTRL, TMEM126B, ART1, PPY2P, IL36A, BRK1, TTC28-AS1, CYP2A6,
KCNA5, GPHA2, GHRH, XAGE3, FOXP3, CELA1, CDH15, LPA, CFAP157, PCDHGC5, ATAD3C, COMMD10, BPIFB2, COL9A1, SRA1, ZNF710, ABCB8, ZSCAN10, PSPN, ZP2, RASGRF1, SH2D5, FGF3, LUC7L, EVI5L,
KCNIP3, OR51B4, LOC284023, APOA4, RANBP6, DNAJC17, EBNA1BP2, KCNAB1, LOC100130111, ADGRB1, LOC100128840, NDUFB8, TEX30, MPV17L, MYOD1, LINC00574, OLIG2, ZNRF4, PURA, CRADD, CHCHD1, MRM3, GP2, TAB1, HNRNPA3P1,
DYNLL1, EXOC3L4, KRTAP4-3, CD274, TCAP, GRIN2C, SSR3, TNK2, UNC119B, LOC171391, CLEC10A, SLC11A1, SAC3D1, SNRPD1, HINT1, C16orf95, TERT, RARS1, HIGD2A, HMOX2, SLC22A8, GPR17, DNAH9, RSPO4, YWHAH,
ANGPTL7, GZMK, TMEM277P, UTP3, WDFY2, KRT73, PRMT8, COL20A1, NLGN2, SARDH, CHCHD4, ERN1, FGF6, ARVCF, KIR2DL3, INSC, ATOH1, FLJ25758, UBE3D, LOC151174, RPAP1, PTCRA, FLNC, MRAP, ISLR2,
LOC285095, ZNF598, ATP5MC1, GPSM1, CBY2, KCNU1, DNASE1L2, RPLP2, TAAR9, ADAMTS12, OFCC1, WNK4, CYP4F22, PCBP1, LSM7, RTP3, GJC2, HBE1, USP22, CTXN3, LOC653160, UBE2M, H2AC4, GFAP, INTS5,
NEURL1, EXOSC4, MMP17, KRT37, IL19, RRAGA, BAZ1B

Low expression (236):
ZNF687, CXCL13, SURF1, LOC100287896, BLOC1S3, HPF1, CALR, ZNF224, EXOC4, SULT1A1, ZNF514, MGA, MYOT, DNAJB9, RBL2, ZNF669, CREG1, EXOSC10, COP1, STX5, DDOST, SIMC1, IQGAP2, IFI30, PRR12,
BCLAF3, C1orf159, USP9Y, VPS13D, STRN4, CALCOCO1, ADIPOR1, MAEL, FAM182B, INAFM1, VPS33A, ALDH6A1, CCDC125, PP12719, MAP3K2, VIPAS39, TPH2, LACTB2, RSF1, STS, ZNF652, BOD1L1, KMT5B, BIRC6, DNAJC28,
RETREG3, TMEM214, KLHL32, VPS52, PPCS, LINC00488, RXFP2, ZKSCAN1, FKBP2, ALG12, HECTD3, GDAP2, QTMAN, NOP14-AS1, NCOA3, IFT70B, DAAM1, CD69, HBP1, MCF2L2, HYLS1, DCAF16, TRAPPC6A, GKN1, ZNF780A,
LRRC72, LOC100130264, VPS13B, LRRC37A3, HDHD3, ZNF362, TPP1, PEX14, SOS2, C17orf100, SEL1L, TMEM260, NAPA, TSPAN13, PPP1R36, SLC17A3, FBXO42, TAF7, G6PD, MEP1B, TTC21A, BLOC1S4, MTM1, ZBTB26, ST20-AS1,
ASAH1, ASB9, PIK3C2B, MMP3, ABCA5, LOC643072, CCDC30, ZC3H12A, ZNF670, CBLB, KCTD13, ZNF266, BRWD1, SCYL3, LOC100506922, BCL9, CNFN, TAX1BP1, GAK, MMP13, PICALM, SDF4, DNAJB2, AGA, CAMTA1,
STK38, TRIM51, ZNF680, RGN, VPS41, IRF3, AAAS, CCM2L, LOC389906, LOC400099, CD46, AOC2, ZNF283, BBOF1, SCGB3A2, ZNF117, RAPGEF4, LOC100130992, PIN4, BCL3, CEP104, TMEM185A, ZNF436, BBS5, HNRNPUL2,
R3HDM2, EIF2AK3, GNB1, CITED2, FUCA1, MOSPD3, PDXDC1, CLTRN, ZFP14, KDM5C, PPP2R1A, NUCB1, JUND, SNORC, BSG, TADA2B, ZNF398, ARNT, REL, SNX13, COG7, YIPF3, MAZ, NCOA1, TPRG1L,
ANKZF1, MLF2, EFHD1, PTPN4, PLD3, NCOA2, PLXDC1, KRT36, MRS2, CMTM2, DYM, PRKCSH, EIF2AK1, TYRP1, TSBP1, MON2, HSD17B12, GPR83, ALKAL2, FAM117B, VPS45, ACTMAP, DRAM2, AKT1S1, ZNF709,
ZNF12, PDE1B, ANKRD49, PARS2, FMO1, LNX1, AKAP8L, WBP11, MIER1, SDHC, RPA4, WDR5B, APPL2, SH3BGRL, LOC148413, PRKX, ADAM10, ERCC6L2, KCNS1, TNS3, BTBD8, PSAP, LHFPL3, SF3B4, EDARADD,
LZIC, KLHL24, NT5C2, ASXL1, TMEM94, TRAV40, LYSMD1, NCSTN, ZSCAN31, TMEM50B, KCNIP4
